GO term: transcriptional start site selection at RNA polymerase II promoter
Species: Xenopus laevis
Database: Gene Ontology annotations
Description: Any process involved in the selection of the specific location within the template strand of an RNA polymerase II promoter for hybridization of the cognate ribonucleotides and formation of first phosphodiester bond within the nascent transcript.
Identifier: GO:0001174
Parent terms: is a DNA-templated transcriptional start site selection; part of transcription initiation at RNA polymerase II promoter
Aspect: biological process
Evidence codes: ISS sequence or structural similarity

Genes annotated directly (1):
- gtf2b.L (general transcription factor 2B L homeolog): acts upstream of or within, ISS
